# male mating behavior (GO:0060179)

Organism: Caenorhabditis elegans
Source: WormEnrichr library GO Biological Process AutoRIF
Set type: genes linked to the term through PubMed papers that mention both

Genes (102):
- acr-16 (Acetylcholine receptor subunit alpha-type acr-16)
- acr-18 (AcetylCholine Receptor)
- age-1 (Phosphatidylinositol 3-kinase age-1)
- ast-1 (Transcription factor ast-1)
- atp-2 (ATP synthase subunit beta, mitochondrial)
- bas-1 (Aromatic-L-amino-acid decarboxylase)
- bus-12 (uncharacterized protein)
- bus-17 (Hexosyltransferase)
- bus-2 (Hexosyltransferase)
- bus-4 (N-acetylgalactosaminide beta-1,3-galactosyltransferase)
- bus-8
- cdc-25.4 (M-phase inducer phosphatase)
- ceh-18 (Homeobox protein ceh-18;POU domain protein)
- cil-7 (CILiary localization)
- cwp-5 (Coexpressed With Polycystins)
- daf-12 (Nuclear hormone receptor HR3;Nuclear hormone receptor family member daf-12)
- daf-16 (Forkhead box protein O)
- daf-19 (RFX-like transcription factor daf-19)
- daf-2 (Insulin-like receptor subunit beta;Protein kinase domain-containing protein;receptor protein-tyrosine kinase)
- daf-9 (3-ketosteroid oxygenase;Cytochrome P450)
- dmd-3 (Doublesex- and mab-3-related transcription factor dmd-3)
- dop-2 (Dopamine receptor 2)
- dop-3 (Dopamine receptor 3)
- dop-5 (G-protein coupled receptors family 1 profile domain-containing protein)
- dop-6 (G-protein coupled receptors family 1 profile domain-containing protein)
- eat-2 (Neuronal acetylcholine receptor subunit eat-2)
- egl-19 (Voltage-dependent L-type calcium channel subunit alpha)
- egl-2 (Potassium voltage-gated channel protein eag)
- egl-21 (Carboxypeptidase E)
- egl-3 (Neuroendocrine convertase 2)
- egl-44 (TEA domain-containing protein;Transcription enhancer factor-like protein egl-44)
- egl-46 (Transcription factor egl-46)
- egl-5 (Homeobox protein egl-5)
- egl-8 (1-phosphatidylinositol 4,5-bisphosphate phosphodiesterase;1-phosphatidylinositol 4,5-bisphosphate phosphodiesterase beta egl-8;Phosphoinositide phospholipase C)
- F46C5.9 (WD_REPEATS_REGION domain-containing protein)
- flp-10 (FMRF-Like Peptide)
- flp-12 (FMRF-Like Peptide)
- flp-20 (FMRF-Like Peptide)
- flp-8 (FMRF-Like Peptide)
- gar-3 (Muscarinic acetylcholine receptor gar-3)
- glb-5 (Globin domain-containing protein)
- goa-1 (Guanine nucleotide-binding protein G(o) subunit alpha)
- gpa-7 (Guanine nucleotide-binding protein alpha-7 subunit)
- hdl-1 (putative aromatic-L-amino-acid decarboxylase)
- his-24 (Histone 24)
- hpl-1 (Chromobox protein homolog hpl-1)
- hpl-2 (Chromobox protein homolog hpl-2)
- ida-1 (Receptor-type tyrosine-protein phosphatase-like ida-1)
- inpp-5K (Inositol polyphosphate 5-phosphatase)
- isp-1 (Cytochrome b-c1 complex subunit Rieske, mitochondrial)
- itr-1 (Inositol 1,4,5-trisphosphate receptor itr-1)
- klp-6 (Kinesin-like protein)
- lev-11 (Levamisole resistant protein 11;Tropomyosin;Tropomyosin isoforms a/b/d/f;Tropomyosin isoforms c/e)
- lgc-35 (Gamma-aminobutyric acid receptor subunit beta)
- lin-32 (Protein lin-32)
- lov-1 (Location of vulva defective 1)
- mab-23 (DM domain-containing protein mab-23)
- mab-3 (Protein male abnormal 3)
- mab-5 (Homeobox protein mab-5)
- mab-9 (T-box protein 12)
- mec-3 (Mechanosensory protein 3)
- mod-1 (Serotonin-gated chloride channel mod-1)
- ncs-4 (EF-hand domain-containing protein)
- ncs-5 (EF-hand domain-containing protein)
- ncs-7 (EF-hand domain-containing protein)
- npr-1 (Neuropeptide receptor npr-1)
- npr-28 (G-protein coupled receptors family 1 profile domain-containing protein)
- osm-3 (Osmotic avoidance abnormal protein 3)
- osm-5 (Intraflagellar transport protein 88 homolog)
- osm-6 (Intraflagellar transport protein 52 C-terminal domain-containing protein)
- osm-9 (Ion transport domain-containing protein)
- pha-4 (Defective pharyngeal development protein 4)
- pkd-2 (Polycystin-2)
- plep-1 (UNC93-like protein MFSD11)
- ref-1 (Regulator of fusion ref-1)
- seb-3 (G_PROTEIN_RECEP_F2_4 domain-containing protein)
- ser-1 (G-protein coupled receptors family 1 profile domain-containing protein)
- ser-3 (G-protein coupled receptors family 1 profile domain-containing protein)
- ser-4 (G-protein coupled receptors family 1 profile domain-containing protein)
- ser-5 (G-protein coupled receptors family 1 profile domain-containing protein)
- ser-7 (G-protein coupled receptors family 1 profile domain-containing protein)
- shl-1 (BTB domain-containing protein)
- sir-2.1 (NAD-dependent protein deacetylase sir-2.1)
- slo-1 (BK channel;Calcium-activated potassium channel slo-1)
- spe-38 (uncharacterized protein)
- spe-42 (Dendritic cell-specific transmembrane protein-like domain-containing protein)
- srf-3 (UDP-galactose/UDP-N-acetylglucosamine transporter srf-3)
- tax-6 (Serine/threonine-protein phosphatase 2B catalytic subunit)
- tpk-1 (thiamine pyrophosphokinase 1)
- try-5 (Trypsin-like protease try-5)
- ttll-11 (Tubulin polyglutamylase ttll-11)
- ttll-4 (Tubulin polyglutamylase ttll-4)
- ttll-5 (Tubulin polyglutamylase ttll-5)
- tyra-3 (G-protein coupled receptors family 1 profile domain-containing protein)
- unc-103 (Cyclic nucleotide-binding domain-containing protein;Potassium voltage-gated channel unc-103)
- unc-104 (Kinesin-like protein unc-104)
- unc-29 (Acetylcholine receptor subunit beta-type unc-29)
- unc-31 (Calcium-dependent secretion activator)
- unc-49 (Gamma-aminobutyric acid receptor subunit beta;Neur_chan_memb domain-containing protein;Neurotransmitter-gated ion-channel ligand-binding domain-containing protein;Neurotransmitter-gated ion-channel transmembrane domain-containing protein;uncharacterized protein)
- unc-55 (Nuclear hormone receptor unc-55)
- unc-68 (Ryanodine receptor)
- wee-1.3 (Membrane-associated tyrosine- and threonine-specific cdc2-inhibitory kinase wee-1.3)
